transmembrane transport (GO:0055085)
Drosophila melanogaster, FlyEnrichr library GO Biological Process GeneRIF

Set type: genes linked to the term through PubMed papers that mention both

Genes (10):
AP-2alpha, crb, Culd, dsb, et, mah, N, sdt, SerT, trpl
